# spliceosomal complex disassembly

Organism: Danio rerio
Source: Gene Ontology annotations
Aspect: biological process
Evidence codes: IBA biological aspect of ancestor; IEA electronic annotation

Disassembly of a spliceosomal complex with the ATP-dependent release of the product RNAs, one of which is composed of the joined exons. In cis splicing, the other product is the excised sequence, often a single intron, in a lariat structure.

Genes annotated directly (1):
- tfip11 (tuftelin interacting protein 11): involved in, IEA; IBA

Identifier: GO:0000390
Synonyms: spliceosome complex disassembly
Parent terms: is a protein-RNA complex disassembly; part of mRNA splicing, via spliceosome
